Organism: Xenopus tropicalis
Source: Alliance of Genome Resources disease annotations
Evidence codes: IEA electronic annotation

Associated genes (1):
- hyls1 (centriolar and ciliogenesis associated): implicated via orthology, IEA based on HYLS1 (Hsa)

Disease: hydrolethalus syndrome 1
A hydrolethalus syndrome that has material basis in homozygous or compound heterozygous mutation in the HYLS1 gene on chromosome 11q24.2.
Identifier: DOID:0111355
Synonyms: HLS1; HYLS1-RELATED CONDITION
Parent terms: is a hydrolethalus syndrome
